Organism: Mus musculus
Source: miEAA, GO Annotations indirect mature

microRNAs (76):
- mmu-miR-1192
- mmu-miR-1199-5p
- mmu-miR-124-3p
- mmu-miR-136-5p
- mmu-miR-149-5p
- mmu-miR-150-5p
- mmu-miR-15a-5p
- mmu-miR-15b-5p
- mmu-miR-16-5p
- mmu-miR-17-5p
- mmu-miR-181a-5p
- mmu-miR-188-3p
- mmu-miR-1894-5p
- mmu-miR-1906
- mmu-miR-1907
- mmu-miR-1912-3p
- mmu-miR-195a-5p
- mmu-miR-19b-3p
- mmu-miR-1a-3p
- mmu-miR-1b-5p
- mmu-miR-206-3p
- mmu-miR-207
- mmu-miR-24-3p
- mmu-miR-26a-5p
- mmu-miR-297a-5p
- mmu-miR-297b-3p
- mmu-miR-3057-3p
- mmu-miR-3097-3p
- mmu-miR-30e-5p
- mmu-miR-3105-3p
- mmu-miR-322-5p
- mmu-miR-324-3p
- mmu-miR-340-5p
- mmu-miR-343
- mmu-miR-3473c
- mmu-miR-34b-3p
- mmu-miR-34b-5p
- mmu-miR-3572-3p
- mmu-miR-362-5p
- mmu-miR-425-5p
- mmu-miR-466a-3p
- mmu-miR-466b-3p
- mmu-miR-466c-3p
- mmu-miR-466d-3p
- mmu-miR-466d-5p
- mmu-miR-466e-3p
- mmu-miR-466f
- mmu-miR-466g
- mmu-miR-466h-5p
- mmu-miR-466i-5p
- mmu-miR-466j
- mmu-miR-466k
- mmu-miR-466l-3p
- mmu-miR-466l-5p
- mmu-miR-466m-3p
- mmu-miR-466m-5p
- mmu-miR-466n-5p
- mmu-miR-466o-3p
- mmu-miR-466p-3p
- mmu-miR-467g
- mmu-miR-490-5p
- mmu-miR-495-3p
- mmu-miR-497a-5p
- mmu-miR-5098
- mmu-miR-5127
- mmu-miR-532-3p
- mmu-miR-541-5p
- mmu-miR-543-3p
- mmu-miR-590-3p
- mmu-miR-669m-3p
- mmu-miR-669m-5p
- mmu-miR-696
- mmu-miR-717
- mmu-miR-7b-5p
- mmu-miR-880-3p
- mmu-miR-9-5p

microRNA set: ubiquitin ligase-substrate adaptor activity (GO:1990756)
